Organism: Homo sapiens
Source: Probes & Drugs

Targets (10):
- AURKB (aurora kinase B): biochemical pActivity 4.96
- CDK2 (cyclin dependent kinase 2): biochemical pActivity 6.33
- CDK5 (cyclin dependent kinase 5): biochemical pActivity 6.17
- GSK3A (glycogen synthase kinase 3 alpha): cellular pActivity 7.47
- GSK3B (glycogen synthase kinase 3 beta): cellular pActivity 9.25
- JAK2 (Janus kinase 2): biochemical pActivity 4.85
- PIM1 (Pim-1 proto-oncogene, serine/threonine kinase): biochemical pActivity 5.85
- PRKCQ (protein kinase C theta): biochemical pActivity 4.98
- SYK (spleen associated tyrosine kinase): biochemical pActivity 4.8
- TYK2 (tyrosine kinase 2): biochemical pActivity 4.77

Compound: GSK-3 inhibitor 4
